Organism: Homo sapiens
Source: Harmonizome dataset Pathway Commons Protein-Protein Interactions
Set type: interacting protein
Association: protein-protein associations from low-throughput or high-throughput protein-protein interaction data
Measurement: association by data aggregation

Genes (66):
- ATR (ATR checkpoint kinase)
- ATRIP (ATR interacting protein)
- BARD1 (BRCA1 associated RING domain 1)
- BLM (BLM RecQ like helicase)
- BRCA1 (BRCA1 DNA repair associated)
- BRCA2 (BRCA2 DNA repair associated)
- CAPN1 (calpain 1)
- CDK1 (cyclin dependent kinase 1)
- CENPS (centromere protein S)
- CHEK1 (checkpoint kinase 1)
- CYP19A1 (cytochrome P450 family 19 subfamily A member 1)
- CYP2E1 (cytochrome P450 family 2 subfamily E member 1)
- ERCC1 (ERCC excision repair 1, endonuclease non-catalytic subunit)
- ERCC4 (ERCC excision repair 4, endonuclease catalytic subunit)
- FAAP100 (FA core complex associated protein 100)
- FAAP20 (FA core complex associated protein 20)
- FAAP24 (FA core complex associated protein 24)
- FAN1 (FANCD2 and FANCI associated nuclease 1)
- FANCA (FA complementation group A)
- FANCB (FA complementation group B)
- FANCC (FA complementation group C)
- FANCD2 (FA complementation group D2)
- FANCE (FA complementation group E)
- FANCF (FA complementation group F)
- FANCI (FA complementation group I)
- FANCL (FA complementation group L)
- FANCM (FA complementation group M)
- FSCN1 (fascin actin-bundling protein 1)
- FTSJ3 (FtsJ RNA 2'-O-methyltransferase 3)
- GABPB1 (GA binding protein transcription factor subunit beta 1)
- HES1 (hes family bHLH transcription factor 1)
- HSP90B1 (heat shock protein 90 beta family member 1)
- HUS1 (HUS1 checkpoint clamp component)
- KPNB1 (karyopherin subunit beta 1)
- KRT19 (keratin 19)
- MLH1 (mutL homolog 1)
- PCNA (proliferating cell nuclear antigen)
- PMS1 (PMS1 homolog 1, mismatch repair system component)
- PMS2 (PMS1 homolog 2, mismatch repair system component)
- POLN (DNA polymerase nu)
- PRDX3 (peroxiredoxin 3)
- PSMB1 (proteasome 20S subunit beta 1)
- RAD1 (RAD1 checkpoint DNA exonuclease)
- RAD17 (RAD17 checkpoint clamp loader component)
- RAD9A (RAD9 checkpoint clamp component A)
- RFC2 (replication factor C subunit 2)
- RFC3 (replication factor C subunit 3)
- RFC4 (replication factor C subunit 4)
- RFC5 (replication factor C subunit 5)
- RPA1 (replication protein A1)
- RPA2 (replication protein A2)
- RPS27A (ribosomal protein S27a)
- RTN2 (reticulon 2)
- SAMD3 (sterile alpha motif domain containing 3)
- SPTAN1 (spectrin alpha, non-erythrocytic 1)
- STRA13
- TOP3A (DNA topoisomerase III alpha)
- TOPBP1 (DNA topoisomerase II binding protein 1)
- UBA52 (ubiquitin A-52 residue ribosomal protein fusion product 1)
- UBB (ubiquitin B)
- UBC (ubiquitin C)
- USHBP1 (USH1 protein network component harmonin binding protein 1)
- XRCC3 (X-ray repair cross complementing 3)
- YWHAE (tyrosine 3-monooxygenase/tryptophan 5-monooxygenase activation protein epsilon)
- YWHAZ (tyrosine 3-monooxygenase/tryptophan 5-monooxygenase activation protein zeta)
- ZBED1 (zinc finger BED-type containing 1)

Set: FANCG
Fanconi anemia, complementation group G. The Fanconi anemia complementation group (FANC) currently includes FANCA, FANCB, FANCC, FANCD1 (also called BRCA2), FANCD2, FANCE, FANCF, FANCG, FANCI, FANCJ (also called BRIP1), FANCL, FANCM and FANCN (also called PALB2). The previously defined group FANCH is the same as FANCA. Fanconi anemia is a genetically heterogeneous recessive disorder characterized by cytogenetic instability, hypersensitivity to DNA crosslinking agents, increased chromosomal breakage, and defective DNA repair. The members of the Fanconi anemia complementation group do not share sequence similarity; they are related by their assembly into a common nuclear protein complex. This gene encodes the protein for complementation group G. [provided by RefSeq, Jul 2008] (NCBI Entrez Gene Database, 2189)
Link: http://www.ncbi.nlm.nih.gov/gene/2189
